Organism: Homo sapiens
Source: Enrichr library Rare Diseases GeneRIF Gene Lists
Set type: genes associated with a disease
Resource: https://www.ncbi.nlm.nih.gov/gene/about-generif

Genes (20):
- APOA1 (apolipoprotein A1)
- BDNF (brain derived neurotrophic factor)
- BMPR1A (bone morphogenetic protein receptor type 1A)
- CASP1 (caspase 1)
- CDKN2A (cyclin dependent kinase inhibitor 2A)
- CHCHD10 (coiled-coil-helix-coiled-coil-helix domain containing 10)
- CHCHD2 (coiled-coil-helix-coiled-coil-helix domain containing 2)
- FMR1 (fragile X messenger ribonucleoprotein 1)
- GALC (galactosylceramidase)
- H3-3B (H3.3 histone B)
- HTR2C (5-hydroxytryptamine receptor 2C)
- IL1B (interleukin 1 beta)
- IL6 (interleukin 6)
- NUFIP1 (nuclear FMR1 interacting protein 1)
- SLC6A4 (solute carrier family 6 member 4)
- SORL1 (sortilin related receptor 1)
- SREBF2 (sterol regulatory element binding transcription factor 2)
- TF (transferrin)
- TNF (tumor necrosis factor)
- ZNF804A (zinc finger protein 804A)

Set: Mental deficiency-epilepsy-endocrine disorders
